Organism: Homo sapiens
Source: Probes & Drugs

Targets (5):
- GPR35 (G protein-coupled receptor 35): biochemical pActivity 6.75; cellular pActivity 6.44
- GPR55 (G protein-coupled receptor 55): biochemical pActivity 5.04
- KMT2A (lysine methyltransferase 2A): biochemical pActivity 5.1
- NPSR1 (neuropeptide S receptor 1): biochemical pActivity 5.0
- RORC (RAR related orphan receptor C): biochemical pActivity 5.25

Compound: CID 2745687
